Organism: Homo sapiens
Source: HumanCyc, ConsensusPathDB

Genes (13):
- ADH1A (alcohol dehydrogenase 1A (class I), alpha polypeptide)
- ADH1B (alcohol dehydrogenase 1B (class I), beta polypeptide)
- ADH1C (alcohol dehydrogenase 1C (class I), gamma polypeptide)
- ADH4 (alcohol dehydrogenase 4 (class II), pi polypeptide)
- ADH6 (alcohol dehydrogenase 6 (class V))
- ALDH2 (aldehyde dehydrogenase 2 family member)
- ALDH3A2 (aldehyde dehydrogenase 3 family member A2)
- COMT (catechol-O-methyltransferase)
- LRTOMT (leucine rich transmembrane and O-methyltransferase domain containing)
- MAOA (monoamine oxidase A)
- MAOB (monoamine oxidase B)
- PNMT (phenylethanolamine N-methyltransferase)
- RNLS (renalase, FAD dependent amine oxidase)

Pathway: noradrenaline and adrenaline degradation
